DNA double-strand break processing (GO:0000729)
Homo sapiens, miEAA, GO Annotations indirect mature

microRNAs (316):
hsa-let-7a-5p hsa-let-7b-5p hsa-let-7c-5p hsa-let-7d-5p hsa-let-7e-5p hsa-let-7f-5p hsa-let-7g-5p hsa-let-7i-5p hsa-miR-1-3p hsa-miR-103a-3p hsa-miR-106a-5p hsa-miR-106b-5p hsa-miR-1182 hsa-miR-1199-3p hsa-miR-1200 hsa-miR-122b-3p hsa-miR-1251-3p hsa-miR-1252-3p hsa-miR-1264 hsa-miR-1267 hsa-miR-1275 hsa-miR-1277-5p hsa-miR-128-3p hsa-miR-1289 hsa-miR-129-5p
hsa-miR-1292-5p hsa-miR-1296-3p hsa-miR-1304-3p hsa-miR-130b-5p hsa-miR-132-3p hsa-miR-143-3p hsa-miR-149-5p hsa-miR-150-5p hsa-miR-153-5p hsa-miR-16-5p hsa-miR-17-5p hsa-miR-1827 hsa-miR-185-5p hsa-miR-186-3p hsa-miR-18a-3p hsa-miR-18b-3p hsa-miR-190a-3p hsa-miR-192-5p hsa-miR-193b-3p hsa-miR-196a-5p hsa-miR-1976 hsa-miR-202-3p hsa-miR-208a-3p hsa-miR-208b-3p hsa-miR-20a-5p
hsa-miR-20b-3p hsa-miR-20b-5p hsa-miR-21-3p hsa-miR-21-5p hsa-miR-210-3p hsa-miR-2110 hsa-miR-2114-5p hsa-miR-215-5p hsa-miR-221-3p hsa-miR-222-3p hsa-miR-224-3p hsa-miR-2392 hsa-miR-23a-5p hsa-miR-23b-5p hsa-miR-24-3p hsa-miR-26b-5p hsa-miR-302a-3p hsa-miR-302b-3p hsa-miR-302c-3p hsa-miR-302c-5p hsa-miR-302d-3p hsa-miR-302e hsa-miR-30a-5p hsa-miR-3124-3p hsa-miR-3129-3p
hsa-miR-3137 hsa-miR-3143 hsa-miR-3150b-3p hsa-miR-3154 hsa-miR-3157-3p hsa-miR-3160-5p hsa-miR-3175 hsa-miR-3178 hsa-miR-3184-3p hsa-miR-3194-3p hsa-miR-3198 hsa-miR-320a-3p hsa-miR-335-3p hsa-miR-335-5p hsa-miR-338-5p hsa-miR-340-3p hsa-miR-34a-5p hsa-miR-3613-3p hsa-miR-3617-5p hsa-miR-3646 hsa-miR-3658 hsa-miR-3664-3p hsa-miR-367-5p hsa-miR-3689d hsa-miR-372-3p
hsa-miR-373-3p hsa-miR-375-3p hsa-miR-3925-5p hsa-miR-3927-3p hsa-miR-3929 hsa-miR-4261 hsa-miR-4267 hsa-miR-4268 hsa-miR-4271 hsa-miR-4279 hsa-miR-4284 hsa-miR-4294 hsa-miR-4304 hsa-miR-4306 hsa-miR-4309 hsa-miR-431-5p hsa-miR-4321 hsa-miR-4324 hsa-miR-4423-5p hsa-miR-4433a-3p hsa-miR-4443 hsa-miR-4446-5p hsa-miR-4458 hsa-miR-4470 hsa-miR-4478
hsa-miR-4481 hsa-miR-4486 hsa-miR-4496 hsa-miR-4500 hsa-miR-4510 hsa-miR-4524b-3p hsa-miR-4525 hsa-miR-4534 hsa-miR-4633-3p hsa-miR-4639-3p hsa-miR-4640-5p hsa-miR-4644 hsa-miR-4649-3p hsa-miR-4649-5p hsa-miR-4650-3p hsa-miR-4665-5p hsa-miR-4684-5p hsa-miR-4689 hsa-miR-4694-3p hsa-miR-4695-5p hsa-miR-4708-5p hsa-miR-4722-3p hsa-miR-4722-5p hsa-miR-4723-5p hsa-miR-4725-3p
hsa-miR-4726-5p hsa-miR-4727-3p hsa-miR-4727-5p hsa-miR-4731-5p hsa-miR-4745-5p hsa-miR-4753-3p hsa-miR-4755-5p hsa-miR-4768-3p hsa-miR-4768-5p hsa-miR-4769-3p hsa-miR-4770 hsa-miR-4784 hsa-miR-4793-3p hsa-miR-4794 hsa-miR-485-3p hsa-miR-485-5p hsa-miR-491-5p hsa-miR-497-3p hsa-miR-498-5p hsa-miR-499a-5p hsa-miR-5002-5p hsa-miR-5006-3p hsa-miR-5010-5p hsa-miR-5011-5p hsa-miR-508-5p
hsa-miR-5089-5p hsa-miR-5093 hsa-miR-511-5p hsa-miR-512-3p hsa-miR-5197-5p hsa-miR-519d-3p hsa-miR-520a-3p hsa-miR-520b-3p hsa-miR-520c-3p hsa-miR-520d-3p hsa-miR-520d-5p hsa-miR-520e-3p hsa-miR-520g-3p hsa-miR-520h hsa-miR-522-3p hsa-miR-524-5p hsa-miR-526b-3p hsa-miR-539-3p hsa-miR-544a hsa-miR-544b hsa-miR-548a-3p hsa-miR-548ac hsa-miR-548ae-3p hsa-miR-548ah-3p hsa-miR-548aj-3p
hsa-miR-548am-3p hsa-miR-548an hsa-miR-548aq-3p hsa-miR-548ar-3p hsa-miR-548av-3p hsa-miR-548az-3p hsa-miR-548bb-3p hsa-miR-548c-3p hsa-miR-548d-3p hsa-miR-548e-3p hsa-miR-548e-5p hsa-miR-548f-3p hsa-miR-548h-3p hsa-miR-548j-3p hsa-miR-548x-3p hsa-miR-548z hsa-miR-5583-5p hsa-miR-5584-5p hsa-miR-5588-3p hsa-miR-5589-5p hsa-miR-5680 hsa-miR-5691 hsa-miR-5692a hsa-miR-5698 hsa-miR-604
hsa-miR-6077 hsa-miR-6088 hsa-miR-6127 hsa-miR-6129 hsa-miR-6130 hsa-miR-6133 hsa-miR-619-5p hsa-miR-641 hsa-miR-642a-5p hsa-miR-647 hsa-miR-6499-5p hsa-miR-6500-5p hsa-miR-6501-5p hsa-miR-6506-5p hsa-miR-6510-5p hsa-miR-6512-3p hsa-miR-6512-5p hsa-miR-6514-5p hsa-miR-6515-5p hsa-miR-653-5p hsa-miR-660-3p hsa-miR-661 hsa-miR-664a-5p hsa-miR-665 hsa-miR-6720-5p
hsa-miR-6727-3p hsa-miR-6729-3p hsa-miR-6729-5p hsa-miR-6731-5p hsa-miR-6736-3p hsa-miR-6747-3p hsa-miR-6760-5p hsa-miR-6762-3p hsa-miR-6762-5p hsa-miR-6778-3p hsa-miR-6780b-5p hsa-miR-6787-3p hsa-miR-6791-3p hsa-miR-6793-3p hsa-miR-6794-3p hsa-miR-6795-5p hsa-miR-6796-3p hsa-miR-6805-3p hsa-miR-6808-5p hsa-miR-6809-3p hsa-miR-6817-5p hsa-miR-6827-3p hsa-miR-6829-3p hsa-miR-6830-3p hsa-miR-6831-5p
hsa-miR-6833-3p hsa-miR-6842-3p hsa-miR-6845-5p hsa-miR-6849-3p hsa-miR-6851-5p hsa-miR-6858-5p hsa-miR-6869-5p hsa-miR-6870-5p hsa-miR-6873-5p hsa-miR-6874-5p hsa-miR-6882-5p hsa-miR-6884-5p hsa-miR-6887-5p hsa-miR-6888-5p hsa-miR-6893-5p hsa-miR-7111-5p hsa-miR-7113-5p hsa-miR-7160-5p hsa-miR-7162-3p hsa-miR-744-3p hsa-miR-744-5p hsa-miR-766-3p hsa-miR-766-5p hsa-miR-7702 hsa-miR-7703
hsa-miR-7856-5p hsa-miR-7977 hsa-miR-8055 hsa-miR-8082 hsa-miR-8085 hsa-miR-877-5p hsa-miR-892b hsa-miR-892c-5p hsa-miR-924 hsa-miR-93-5p hsa-miR-939-3p hsa-miR-940 hsa-miR-96-5p hsa-miR-98-5p hsa-miR-99a-3p hsa-miR-99b-3p
